Gene group: Cyclo-ligases (CLIG)
Species: Drosophila melanogaster
Database: FlyBase gene groups
Identifier: FBgg0000840
Parent terms: subgroup of Carbon-nitrogen ligases (CNLIG)

Members (2):
- Gart (GART trifunctional enzyme)
- Mthfs (Methenyltetrahydrofolate synthetase)
